Organism: Homo sapiens
Source: Orphanet rare diseases and associated genes

Associated genes (1):
- TGFBI (transforming growth factor beta induced): disease-causing germline mutation(s), PMID:26464103

Disease: Thiel-Behnke corneal dystrophy
Thiel-Behnke corneal dystrophy (TBCD) is a rare form of superficial corneal dystrophy characterized by sub-epithelial honeycomb-shaped corneal opacities in the superficial cornea, and progressive visual impairment.
Identifier: ORPHA:98960
Parent terms: is a Genetic superficial corneal dystrophy; is a Superficial corneal dystrophy
